# peroxisome biogenesis disorder 6B

Organism: Rattus norvegicus
Source: Rat Genome Database disease ontology annotations
Evidence codes: ISO sequence orthology

A peroxisomal biogenesis disorder that is characterized by the overlapping phenotypes of neonatal adrenoleukodystrophy and infantile Refsum disease and that has material basis in compound heterozygous mutation in the PEX10 gene on chromosome 1p36.

Genes annotated directly (1):
- Pex10 (peroxisomal biogenesis factor 10): ISO from OMIM; ISO from ClinVar PMID:10527683

Identifier: DOID:0081435
Synonyms: PBD6B
Parent terms: is a autosomal recessive disease; is a peroxisomal biogenesis disorder
